Organism: Bos taurus
Source: Gene Ontology annotations
Aspect: molecular function
Evidence codes: IBA biological aspect of ancestor; IEA electronic annotation

Genes annotated directly (3):
- LYNX1 (Ly6/neurotoxin 1): enables, IBA; IEA
- LY6H (lymphocyte antigen 6 family member H): enables, IBA
- LYPD6 (LY6/PLAUR domain containing 6): enables, IEA

GO term: acetylcholine receptor inhibitor activity
Binds to and stops, prevents or reduces the activity of an acetylcholine receptor.
Identifier: GO:0030550
Parent terms: is a signaling receptor inhibitor activity; is a acetylcholine receptor regulator activity
